# STAT3-20064451-CD4+T-MOUSE

Organism: Mus musculus (genes given as human orthologs)
Source: Harmonizome dataset ChEA Transcription Factor Binding Site Profiles
Set type: transcription factor binding site profile
Association: gene-transcription factor binding site profile associations from low-throughput or high-throughput transcription factor functional studies
Measurement: association by data aggregation

Genes (1042):
ABCB11, ABCC9, ABT1, ACBD5, ACOT11, ACOX2, ACTA2, ACTB, ACTR3, ACVR2A, ADAMTS10, ADAMTS4, ADAMTSL4, ADCY6, ADCYAP1, ADORA2B, ADORA3, ADRA2C, ADRB2, AEBP2, AEN, AFF3, AGBL1, AGFG1, AGGF1,
AGPS, AHI1, AHNAK, AHR, AJUBA, AKAP13, AKAP6, AKR1D1, ALB, ALCAM, ALOX5AP, ALPK2, ANGEL1, ANKRD17, ANKRD34C, ANKRD44, ANXA4, AOPEP, AP1M1, AP3M2, APBB1IP, APOD, APPL2, ARAF, ARAP2,
ARHGAP25, ARHGAP30, ARHGAP42, ARID1A, ARID3A, ARID5A, ARL13B, ARL14, ARL6IP1, ARL8B, ARMC12, ARMCX3, ARMCX6, ARPC3, ASGR2, ASPH, ASPRV1, ATF3, ATF7IP, ATP10A, ATP11B, ATP12A, ATP13A3, ATP1B3, ATP23,
ATP2B1, ATP2B4, ATP6V0A1, ATP6V1C1, ATP6V1C2, ATP6V1G3, ATP8A1, ATP8B4, AXIN2, AZIN1, B4GALNT4, B4GALT5, BACH1, BACH2, BATF, BATF3, BCL10, BCL2L14, BCL3, BCL6, BICDL1, BICDL2, BICRA, BLM, BLTP1,
BNIP2, BOD1L1, BRSK1, BTG1, BTG2, BTG3, C10orf88, C21orf91, C8orf58, CABCOCO1, CACNA1E, CACNB3, CALM2, CAMK4, CAP1, CAPN1, CAPN2, CASP4, CASP8, CASZ1, CAVIN1, CBLB, CBX4, CCBE1, CCDC122,
CCDC63, CCL5, CCN2, CCNF, CCNG2, CCNYL1, CCR7, CCR8, CD101, CD163L1, CD180, CD28, CD2AP, CD40LG, CD44, CD47, CD5, CD52, CD53, CD69, CD83, CD86, CDC42SE2, CDC50A, CDH17,
CDH18, CDHR3, CDK17, CDKN2B, CDYL, CEACAM16, CEMIP2, CENPF, CFAP184, CFAP54, CHAC1, CHD8, CHD9, CHIT1, CHODL, CHORDC1, CHST11, CIBAR2, CIMIP1, CIPC, CITED2, CLDN5, CLEC10A, CLIC1, CLPB,
CLTC, CMAS, CMBL, CMKLR1, CNIH3, CNIH4, CNOT6L, CNPY1, CNR2, COL16A1, COL17A1, CORO2B, COX18, CPD, CREB1, CREB3L2, CRHBP, CROT, CRYBA2, CRYBG1, CRYGN, CSF1, CSRNP1, CTDSP2, CTLA4,
CTNNB1, CTSS, CUL3, CWH43, CX3CR1, CXADR, CXCR3, CXCR4, CXCR5, CYLD, CYP2G1P, CYP4F22, CYP7B1, CYRIB, CYSLTR2, CYTH4, DAB2, DAZL, DDIT3, DDIT4, DDX46, DDX6, DENND1A, DENND1B, DENND4B,
DESI2, DET1, DGAT1, DGLUCY, DHRS9, DHX40, DHX8, DIPK2A, DMAC1, DNAAF11, DNAH12, DNAH5, DNAH6, DNAJC1, DNAJC27, DNAJC3, DNASE1, DOCK5, DOCK9, DPEP1, DPH5, DPP4, DPY19L1, DPY19L4, DTX4,
DUSP10, DUSP2, DUSP22, DUSP4, DUSP5, DUSP6, DYRK2, DZIP1, ECHDC3, ECI2, EDF1, EEA1, EED, EEF2KMT, EEIG1, EFHB, EFR3A, EFR3B, EGR1, EGR2, EGR3, EHD1, EIF1AX, EIF2AK3, EMB,
EMID1, EMP1, EMP3, ENPP6, ENTHD1, ENTPD7, EP300, EPHB6, EPN2, EPOP, ERAP1, ERV3-1, ETF1, ETS1, ETV5, EXOC3, EXOC6, EXTL3, EZH2, F12, F2RL1, FABP5, FAM111A, FAM174A, FAM181A,
FAM185A, FAS, FASLG, FASTKD4, FBXO11, FBXO28, FBXW7, FCHSD2, FFAR2, FGGY, FGR, FKBP5, FKBP9, FLI1, FNBP1, FNDC1, FNDC3A, FOS, FOSL2, FOXB1, FOXJ1, FOXK1, FOXN3, FOXN4, FOXQ1,
FRMD6, FRZB, FSCN1, FTH1, FURIN, FUT7, FYN, GABPB1, GADD45G, GALNT3, GALNT6, GAREM1, GATAD2A, GBA1, GBP1, GBP2, GBP6, GCM1, GCNT1, GDF6, GDI2, GGTA1P, GIMAP3P, GIMAP4, GIP,
GLCE, GLIPR1, GLIPR1L1, GLRX, GLS, GMEB1, GNA11, GNAQ, GNG2, GNPDA1, GOLGA5, GPNMB, GPR107, GPR12, GPR132, GPR171, GPR174, GPR55, GPX8, GRAMD1A, GRAP, GRAP2, GRB2, GRK6, GSE1,
GSX1, GTF2A2, GTSF1L, GUCY2EP, GVINP1, GYPC, GZMA, GZMB, H3-3A, HAAO, HBS1L, HCLS1, HDAC4, HECA, HECTD2, HELLS, HEPHL1, HERC1, HGF, HILPDA, HK2, HLA-A, HMG20A, HMGB1, HOOK2,
HRH2, HSPB9, HSPBP1, HTR4, ICA1L, ICAM1, ICOS, ID2, IDE, IER5L, IFI16, IFNAR1, IFNG, IFNGR1, IFNGR2, IFRD1, IFT57, IGF2BP1, IKZF1, IKZF3, IL10, IL10RA, IL12A, IL12RB1, IL19,
IL1R2, IL20RA, IL21, IL21R, IL22, IL24, IL2RA, IL2RB, IL33R, IL6ST, IL7R, ILDR1, ILRUN, IMP4, IMPACT, IMPDH1, INCENP, INHBA, INPP4B, IQGAP1, IRF1, IRF2, IRF2BP2, IRF2BPL, IRF8,
IRGM, ISG20, ISY1, ITGA11, ITGAL, ITGAM, ITGB1, ITM2B, IZUMO1R, JAK1, JAK2, JARID2, JAZF1, JCHAIN, JDP2, JPH3, JUN, JUND, KAT2A, KAT6A, KBTBD2, KCMF1, KCNA2, KCNC1, KCND2,
KCNG1, KCNIP1, KCNJ15, KCNJ6, KCNK2, KDM7A, KDM8, KIAA0040, KIF11, KIF22, KIF3C, KIF5B, KLF10, KLF13, KLF14, KLF3, KLF4, KLHDC8A, KLHL24, KLHL25, KLHL6, KLRC1, KLRK1, KNTC1, KPNA4,
KRR1, LAIR1, LAMA5, LAMP2, LAMTOR2, LARP1, LARS2, LATS2, LCP2, LDHB, LDLRAP1, LEFTY1, LEO1, LGMN, LHX2, LIAT1, LIF, LIX1, LMAN2, LMNA, LMO2, LOC100132146, LRCH1, LRPAP1, LRRC25,
LRRC3B, LRRC3C, LRRC8B, LRRC8C, LTA, LY6E, LYG1, LYZL1, MACROH2A1, MAF, MAGOHB, MAK16, MALT1, MAML3, MAN2A1, MAP10, MAP2K4, MAP3K1, MAP3K20, MAP3K8, MAP4K4, MAPK6, MAST3, MC2R, MCM3,
MCM4, MCRS1, MCTP2, MDC1, ME2, MED13, MED4, MEF2A, METRNL, METTL21A, METTL21C, MEX3A, MGAT4A, MIDEAS, MKKS, MLEC, MLLT3, MLLT6, MMP13, MMP25, MMP9, MMS19, MORC3, MORN3, MOXD2P,
MRO, MRPL1, MRPL11, MS4A4A, MS4A7, MTMR2, MTMR6, MTPAP, MTRF1, MTX1, MUC1, MVB12B, MYB, MYC, MYCT1, MYL6B, MYLK2, MYO1B, MYO1H, NAA16, NABP1, NAMPT, NCAM1, NCOA3, NDFIP1,
NDUFAF6, NDUFS2, NEDD4, NEK6, NEURL3, NFIL3, NFYB, NINJ2, NLRC5, NLRP1, NMNAT2, NOCT, NOL10, NOS2, NPL, NPVF, NR3C1, NRBF2, NRDC, NRN1, NRROS, NSG2, NSMCE1, NTRK2, NUF2,
NUFIP2, NUMB, NUP153, NUP214, NVL, NWD2, OASL, ODAD1, OLIG3, OR4A16, OR4D1, ORMDL3, OSBPL1A, OSGIN1, OSM, OTOGL, OTUD1, OXSR1, P2RY2, PABPC1, PACS1, PAG1, PANK3, PAQR8, PARD3B,
PARP14, PBX1, PCBP1, PCGF6, PCSK1, PDCD1, PDCD1LG2, PDCD4, PDE7B, PDE8A, PDK1, PEAK1, PELI3, PGLYRP2, PHETA1, PHF20, PHGDH, PIGB, PIGC, PIGT, PIK3R1, PIM1, PIP4P1, PITRM1, PLAC8,
PLCL2, PLCXD2, PLEKHA4, PLXNC1, PMAIP1, PMEPA1, PMP22, PNP, PNPT1, PNRC2, POFUT3, PPM1L, PPP1CC, PPP1R12A, PPP1R15A, PPP2R3A, PRDX6, PRELID2, PRIMA1, PRKAR2B, PRKCH, PRKCQ, PRKD2, PRKDC, PRM1,
PRMT5, PROS1, PRP4K, PRPS1, PRRC2A, PRSS16, PRSS30P, PSD3, PSMG1, PSTK, PTGER4, PTGFRN, PTK2, PTMA, PTPN1, PTPN14, PTPN2, PTPRC, PTPRS, PUM3, PYHIN1, QTGAL, RAB10, RAB19, RAB27A,
RAB39B, RABGAP1L, RAC2, RAP1A, RAP1B, RAPGEF5, RAPGEF6, RASA1, RASA2, RASGRF1, RASGRP1, RASGRP4, RBBP6, RBM17, RBM33, RBM39, RBM45, RCBTB2, RD3, REL, RESF1, REST, RETNLB, RFK, RFX8,
RGS1, RGS14, RGS5, RGS8, RIGI, RIOX1, RMI2, RNASE12, RNF125, RNF152, RNF19A, RNF19B, RNF216, RNFT1, RPH3AL, RPIA, RPL34, RPS21, RPS6KA5, RRAS2, RREB1, RSPH3, RSRC2, RTL6, RTN4,
RUNX3, RYBP, RYR1, S100A10, S100A11, S1PR1, SALL3, SAP18, SART1, SASH3, SAXO6, SCAF11, SCAF8, SCG2, SCML4, SCN10A, SEC14L1, SEH1L, SELPLG, SEMA4D, SEPHS1, SEPHS2, SERP2, SERPING1, SESN3,
SETD1B, SFMBT2, SFR1, SGIP1, SH2B3, SH2D4A, SH3BP1, SIPA1L2, SIT1, SKAP2, SKIL, SLA2, SLAMF1, SLC12A7, SLC16A10, SLC25A28, SLC25A30, SLC25A33, SLC27A2, SLC35F5, SLC36A1, SLC36A2, SLC37A3, SLC38A2, SLC44A3,
SLC45A1, SLC4A7, SLC4A8, SLC6A19, SLC7A10, SLC9A8, SLC9A9, SLCO3A1, SLCO4A1, SLFN13, SLFN5, SLX4, SLX4IP, SMCHD1, SMG7, SMNDC1, SMURF2, SNAPC3, SNRNP35, SNRPC, SNRPE, SOS1, SOX5, SP3, SP4,
SPARCL1, SPATA13, SPATA3, SPATC1, SPEF2, SPINK2, SPN, SPOUT1, SPRED2, SPSB1, SRPK1, SRPK2, SRSF5, SSBP2, SSBP3, SSBP4, ST3GAL1, ST3GAL4, ST3GAL6, STAT1, STAT3, STAT5A, STAT5B, STC2, STK17B,
STMN1, STT3B, STYK1, SUB1, SUCLG1, SUCO, SUN1, SUPT4H1, TAB2, TACC1, TAF12, TAF13, TAF5, TAGAP, TANK, TAOK1, TARS1, TBC1D1, TBC1D32, TBC1D5, TBX21, TCF7, TDRP, TET2, TEX47,
TFRC, TGFBR1, TGM2, THBS1, THEMIS, THY1, TICAM2, TLE3, TLE5, TLK1, TLR8, TM4SF20, TM9SF1, TM9SF2, TMED10, TMEM131L, TMEM158, TMEM167B, TMEM192, TMEM243, TMEM247, TMEM26, TMEM50A, TMIGD1, TMPO,
TMPRSS13, TMPRSS6, TNFAIP3, TNFAIP8, TNFRSF21, TNFRSF8, TNFSF15, TNFSF4, TNFSF8, TNIP3, TNS4, TOX2, TP53INP1, TP63, TPD52, TPRG1, TPST2, TRAF1, TRAF2, TRAM1, TRAPPC8, TRAT1, TRDMT1, TREM2, TRIB1,
TRIM24, TRIO, TRPC3, TRPM1, TSLP, TSPAN1, TSPOAP1, TSSK4, TTC1, TTC39B, TTYH1, TUBB, TXLNB, TXNIP, TYK2, UBA6, UBALD2, UBASH3B, UBD, UBE2H, UBE2L6, UBE2V1, UBQLN4, UBTD1, UBXN1,
UBXN11, UGGT1, UQCC4, UQCRFS1, URI1, USP8, UST, UTP3, UXS1, VASP, VCL, VDAC1, VIM, VIRMA, VMA22, VPS13D, VPS37B, VPS54, VSTM5, VWA3B, VWC2, WBP1L, WDR89, WEE1, WFIKKN2,
WNK1, WNT11, WSCD2, XBP1, XCL1, XCR1, XIRP1, XPR1, YWHAZ, YY1, ZAP70, ZBTB1, ZBTB10, ZBTB25, ZBTB38, ZC3H12C, ZC3H12D, ZC3HAV1, ZCCHC14, ZDHHC20, ZFHX3, ZFP36, ZFP36L1, ZFR, ZKSCAN7,
ZMIZ2, ZMYND11, ZMYND8, ZNF18, ZNF217, ZNF281, ZNF395, ZNF445, ZNF512, ZNF541, ZNF618, ZNF697, ZNRF2, ZNRF3, ZPBP2, ZPLD1, ZSWIM6

Study: PMID:20064451
